Gene set: Human alphaherpesvirus 3 serine/threonine protein kinase US3 (gene: ORF66)
Species: Homo sapiens
Database: Enrichr library Virus-Host PPI P-HIPSTer 2020
Set type: human proteins that interact, or are predicted to interact, with a virus or viral protein
Resource: http://phipster.org/

Genes (868):
MAP3K5, TYRO3, POTED, CDK4, ARHGEF4, IRS2, ZHX1, BMX, ASB16, STK24, JAK2, MAFF, MAPK7, SGK2, MAPK3, MAPK4, ARHGAP20, CDKL3, HGS, SRMS, BRSK2, GRIN1, ANKHD1, NFKBID, SHF,
PPP1R12B, DDR1, TBCK, ULK3, CDK9, ASB7, KIT, MAGEA4, RPS6KB1, SBK3, OBSCN, ASAP1, CDK5R1, EPHA10, TRPA1, CDC42, PAAF1, PTK2, ANKRD23, PIK3R1, ANKRD27, LIMK2, POTEE, ANKRD37, PPP1R27,
CDC42BPG, MYLK2, ACVR1B, MAP4K1, BRSK1, PRKAR2A, RET, CCNYL1, CDKL5, PEAK3, SHANK3, USP39, ANK2, HIPK2, TNIK, CAMTA2, RSKR, CDK8, STAT3, CTR9, FANK1, GIT2, H2AZ2, PRKAR2B, ASB18,
EPHA2, TSSK3, ANKRD30BL, CCNB1, TYK2, CCNT1, CSK, MINK1, PRKACA, MEF2C, ADRB2, SH2D4B, PLK2, PTPN7, HSPA8, PRKCQ, CDK7, KIR3DS1, TESK1, UBD, PRKG2, KSR1, LYN, ABL1, TSSK2,
ULK1, PPP1R12A, CCNI, CCND1, BCR, MYLK, EML6, RPL27A, MAPK11, HCK, FGFR2, FGFR4, CD8A, PCLO, ANKRD28, SBK2, IGF1R, GLI1, CDKN2D, CTNNB1, AKT1, SRPK1, GRAPL, SIK2, ANKRD35,
TAOK2, CCNG2, ADCK1, NTRK1, FGFR3, PDGFRB, FER, PKDCC, EPHA6, MAP2K1, STK4, GTF2B, YWHAH, ANKRD13B, RPS6KC1, JAK3, TTBK2, CDKN2C, ACAP1, PAK2, ANKRD20A8P, ADCK5, RPS6KA4, ARHGEF11, ANKS3,
STK36, STKLD1, PAK6, MARK1, YES1, YWHAE, STK17A, DAPK3, CCND3, NPR1, ANKS4B, WASF1, EIF4A3, CAMK2D, NLK, ANKRD66, POTEH, BMPR1A, PDGFRA, CSNK1G2, CABLES1, CSF1R, NTRK2, TTBK1, SIK1,
POTEA, SGK1, CDK2, PRKCA, ACVR2A, DYRK2, ANKRD20A4P, NUAK2, ASB11, PSKH2, CCNE1, MAP3K8, CLK2, POTEB, RPS6KA6, RBM15, SH2D7, MYLK4, CSNK1A1, ANKAR, TUBA1A, MAP4K3, STK25, NEK4, RNF166,
MAP2K7, TNKS2, TXK, PPP1R16A, CAB39, RPS6KA1, IRS1, ABL2, CASK, NFKB2, NUAK1, HDAC1, PASK, PAICS, STK26, COQ8A, ARHGAP23, MAP4K5, CCNI2, AGAP4, SH2D6, MAP3K13, H2AC21, LCK, ANKRD16,
NUDT12, KALRN, ANK3, CCNT2, CAB39L, CCNB2, CCNQ, ANKRD36B, PBK, BRF2, DDX3X, H2AC18, DZANK1, PNCK, CSNK1D, CDKN2A, CCNY, CCNB3, HTATSF1, ANKRD20A5P, CCNYL2, CSNK2B, CDK17, YWHAQ, ESPNL,
GRK5, ARAF, PRKCB, IL7R, MAPK13, PPP1R12C, ANKRD17, FYN, FES, STRADB, PKN2, SRPK2, ANKDD1A, TTN, MAPK9, CIT, INVS, LMTK3, PSMD4, ITGA4, CUL3, TBR1, AXIN1, ABTB3, EP300,
HIPK4, TRIB2, TBP, ARRB2, ANKRD19P, AGAP11, NRARP, CSNK2A2, ANKRD34A, CDK3, NOTCH1, MIXL1, PRKCH, ILK, G3BP1, MAP3K6, EPHB1, RPS6KB2, DIPK1C, MST1R, SNCA, MAP3K11, TLK2, TP53, GRK2,
PXK, ZAP70, CSNK1A1L, ASB15, CCNG1, SH2B2, CAMKK2, CSNK2A3, ATP1B1, IRAK2, STK3, GAK, MARK4, FLT1, GRK7, ZDHHC13, EPHA3, PTK6, RBL1, PAK4, PLK4, RAB24, GRK1, SRC, CHEK2,
MELK, ANKRD65, RIPK2, MAP3K1, EHMT1, FN1, MAP3K2, POTEI, ADCK2, UACA, ANKRD62, EPHB6, NFKBIL1, MAP3K14, ANKEF1, VRK3, DAPK1, NEK8, ANKRD10, STK35, BRAF, ERN2, TAP2, RAF1, ASB2,
CAMKV, ATXN3, ASB1, FASLG, TSSK4, STK38L, TAOK1, ANKRD22, ANKRD55, MAPK14, PRP4K, BMPR2, GRK6, CCNJL, ANKRD63, ASZ1, CKS1B, POTEB2, PTK2B, STK10, GAB2, DIPK1B, PFAS, EGFR, NEK10,
A8MYG8, PRKAB1, MAPK12, STK38, AURKA, EML5, TP53BP2, XRCC1, BRCA1, MAPKAPK2, ASB4, CSNK1E, RAD23B, BAG3, GABPB1, EHMT2, DDR2, NEK2, ABTB1, ULK4, MAST1, RIPK4, NEK6, TRIO, RUNX1T1,
ANKRD61, CUL5, FEM1A, MALT1, MYO3B, MAP4K2, PHKG1, MAP3K10, PRKAA1, GUCY2F, DAPK2, PRKY, ANKS1A, ROR1, MAP3K7, PRKCD, EPHA5, PKMYT1, H2AC14, AKT3, MAP3K9, ACVR2B, MYH9, ANKRD20A2P, MAPK8,
NFKBIB, LATS1, ANKRD44, RPS6KA3, CDK11A, PDPK1, ANKRD29, CCNA1, CDK5, CNPPD1, UBC, ERBB3, ITK, CCNF, UIMC1, EZR, ASB14, CPSF7, TP53RK, WEE2, PSKH1, Q5T2P9, CUL1, APOA5, HOXD1,
STK40, MAST3, STK33, RBM20, CCNQP1, PIM1, OMG, MARK2, CDKN2B, TNK2, PDPK2P, ANKRD50, UBR2, PLA2G6, CDK13, BCCIP, H2AC11, SIK3, RIPK3, DEDD, PCK1, PFKFB1, MAP3K3, MKNK2, MYLK3,
ATM, STYK1, HNRNPA1, USH1G, NFKB1, ASB9, PRKCI, PRKCZ, CLK1, SBK1, KIDINS220, IRAK4, NOTCH2, ULK2, NIM1K, MEF2A, PDIK1L, BCORL1, STK32C, RYK, MAPK6, STK17B, PKN1, CCNC, GABPB2,
H2AC20, CABLES2, DYRK1A, ASB8, ANKRD30B, PTPRR, TRIM28, RPS6KA2, OSTF1, DUSP4, MARK3, PKN3, ITPR3, CDK1, TESK2, ASPG, OXSR1, ANKRD20A3P, CELSR1, PRKAA2, TTK, PRKD2, DUXA, EPHA7, H2AC12,
DYRK4, GRK4, SOWAHC, NFKBIA, CALM1, PKM, TANC1, MUSK, SNRK, ASB6, DYRK1B, HIPK3, FEM1C, LILRB1, ROCK2, PAK3, RASL10A, ASB3, RHOA, CCNYL3, STK32B, TEK, CCNE2, MAP3K4, HUNK,
FRMPD2, CCNP, CCNA2, PIM3, GRB2, AURKC, HACE1, CDK14, ACVR1, VARS1, H2AC1, PEA15, CUL4A, H2AC6, FRMD4B, CCNL1, IRS4, CDK15, NPM1, CCNO, APP, DUSP10, CDKL2, TLK1, LILRB2,
TSSK1B, PRKAB2, MOS, WNK2, CAMK4, RPS6KA5, CREBBP, ELAVL1, BLNK, ESPN, GIT1, PHLPP1, TNK1, AXL, PLK5, ASAP2, LTK, DIPK2A, HNRNPM, CSNK1G1, MAP4K4, CAMK2A, STAT1, MAPK8IP3, CDK5R2,
SQSTM1, TGFBR2, TRIB1, POTEJ, CELF6, H2AC4, DCLK2, MASTL, STK31, MIB2, ANKRD9, PHKG2, POTEG, YWHAZ, MAP2K5, BCL3, CDKL4, BARD1, KANK4, DYNC2LI1, SLK, PLK1, GSK3B, ARHGAP32, CILK1,
NEK3, PAK5, NDUFA9, ANKRD30A, CLIP3, ANKMY2, AAK1, NCK1, POTEM, B2M, MAPK8IP1, ANKRD60, ORC6, RIPK1, KCNAB1, HSF5, CAMK2G, SSH2, HIPK1, BRF1, CCNL2, ASB5, EPHA4, VCP, CHEK1,
TARS1, CTTNBP2, CPNE7, FGFR1, H2AX, PRKX, PPP1R16B, ANKRD36C, POTEC, MSN, ANKLE1, ESR1, H2AC7, TEC, SIRT1, CLK3, HSPA5, DIPK2B, CASP10, ANKRD26P1, ANKRD34B, TANC2, PRKD3, MAST4, ADGRG2,
BTK, SCYL1, MIB1, FGR, PRKAR1B, IRAK3, IKBKE, SYK, ANKRD18B, ANKFY1, IBTK, CCNK, IRAK1, CCND2, TEX14, A8MQB9, INSR, EPHA8, PRKACB, ANKRD34C, EPS15, CHUK, PAK1, MET, CDK18,
ROCK1, HSPA4, MOK, NFKBIE, TGFBR1, CDK20, STK39, NEK9, TNKS, NFKBIZ, MAPK15, EPHB2, ASB10, MAST2, MKNK1, CDK16, YWHAB, HNRNPA2B1, ANKDD1B, ERBB4, NEK7, NOTCH4, SGK3, VCAM1, DYNLL1,
ACVRL1, PIK3AP1, CASP8, EPHB3, DAAM1, MAP3K19, TSSK6, CDKL1, BMPR1B, ERBB2, GLIS3, ANKRD36, POU2F1, MYC, DENND5A, YWHAG, USP8, PRKG1, ANKRD31, TBK1, MAK, SCYL2, CD28, MACF1, EPHB4,
COPB1, EPN1, SMAD3, ENAH, ASB12, ANKRD20A1, MAP2K2, CSNK1G3, NEK5, H2AJ, MATK, ANKS1B, HSP90AB1, ANKRD26, TPCN1, CAMK1D, NOTCH3, COBL, ANKRD52, AGAP7P, DGKZ, STK32A, CTDP1, RPS6KL1, RAI14,
CASKIN1, PDE4D, SDC3, ANKRD24, DIAPH1, TNNI1, PRKCG, LATS2, CAMKK1, CDC42BPB, MAPKAPK3, AURKB, CAMK2B, TERB1, PLEKHA7, JAK1, EVL, NEK11, ANK1, AGAP5, HOXB1, IKBKB, MAPKAPK5, MACROH2A1, PLK3,
MAPK1, PLS3, TAOK3, CNTD1, ANKRD33B, LRRK1, KDR, LIMK1, SRSF1, SFN, GSK3A, ALK, MAP2K3, ANKK1, STRADA, STK11, NRK, PRSS3, WNK3, TRIB3, CDK10, ANKRD42, HSP90AA1, CSNK2A1, SCYL3,
CAPN1, SOWAHD, NRBP2, TRPM1, PRKACG, SUMO1, ACVR1C, SUMO2, LY6G6F, AKT2, TNNI3K, PRKCE, FEM1B, TRIM9, DIPK1A, POTEF, NRBP1, CDK11B, LRRK2, CAMK1, BLK, MAP3K12, NFATC4, BUB1B, GIN1,
MAP3K15, PRKD1, MERTK, RIOK3, PPARGC1A, REPS1, ANKRD49, PFDN1, MMS19, STK16, RB1, DCLK1, CDK6, MAP2K6, H2AC25, CDK12, EIF2AK2, TONSL
